tRNA (m1A) methyltransferase complex
Drosophila melanogaster, Gene Ontology annotations

A protein complex involved in the catalysis of the formation of the modified nucleotide 1-methyladenosine (m1A) in tRNA. In yeast, it is a heterotetramer of two subunits, Gcd10p and Gcd14p, while in bacteria and archaea it is a homotetramer.

Identifier: GO:0031515
Parent terms: is a tRNA methyltransferase complex
Aspect: cellular component
Evidence codes: IBA biological aspect of ancestor; IEA electronic annotation

Genes annotated directly (2):
- Trmt6 (tRNA methyltransferase 6 non-catalytic subunit): part of, IEA; IBA
- Trmt61 (tRNA methyltransferase 61): part of, IEA; IBA
